pronuclei meet centrally early emb WBPhenotype:0001155
Caenorhabditis elegans, WormEnrichr library RNAi Phenotypes WormBase 2018

Set type: genes associated with a phenotype

Genes (33):
air-1, attf-2, cin-4, cogc-6, cpsf-2, cye-1, cyk-4, dao-5, emb-8, gpr-1, gpr-2, gtf-2H3, K08E5.1, knl-2, let-99, ndc-80, par-5, pid-3, ptr-2, puf-11, puf-3, rnr-2, rsa-1, ruvb-1, ruvb-2,
sep-1, smc-4, spd-2, T04A8.7, top-2, unc-45, ZK1127.5, zyg-11
